GO term: thiamine pyrophosphate transmembrane transport
Species: Drosophila melanogaster
Database: Gene Ontology annotations
Description: The process in which thiamine pyrophosphate is transported across a membrane.
Identifier: GO:0030974
Synonyms: thiamin diphosphate transport; thiamin pyrophosphate transport; thiamine diphosphate transport; TPP transport
Parent terms: is a quaternary ammonium group transport; is a organophosphate ester transport; is a thiamine transmembrane transport
Child terms with annotated genes: mitochondrial thiamine pyrophosphate transmembrane transport (2)
Aspect: biological process
Evidence codes: IBA biological aspect of ancestor; IDA direct assay

Genes annotated directly (2):
- Tpc2 (Thiamine pyrophosphate carrier protein 2): involved in, IBA
- Tpc1 (Thiamine pyrophosphate carrier protein 1): involved in, IDA PMID:20121944; IBA
